Organism: Mus musculus
Source: Mouse Genome Informatics, Mammalian Phenotype annotations of single-gene genotypes

Genes whose perturbation gives this phenotype (5):
- Chrm2 (cholinergic receptor, muscarinic 2, cardiac): Chrm2<tm1Jwe>/Chrm2<tm1Jwe> PMID:18382674
- Cyp19a1 (cytochrome P450, family 19, subfamily a, polypeptide 1): Cyp19a1<tm1Toda>/Cyp19a1<tm1Toda> PMID:11241177; Cyp19a1<tm1Sih>/Cyp19a1<tm1Sih> PMID:9826549; Cyp19a1<tm1Sih>/Cyp19a1<tm1Sih> PMID:12845227
- Esr2 (estrogen receptor 2 (beta)): Esr2<tm1Unc>/Esr2<tm1Unc> PMID:11114183
- Fos (Fos proto-oncogene, AP-1 transcription factor subunit): Fos<tm1Pa>/Fos<tm1Pa> PMID:8025159
- Oprm1 (opioid receptor, mu 1): Oprm1<tm1Lyu>/Oprm1<tm1Lyu> PMID:9126934

Phenotype: decreased mounting behavior
a decreased display, frequency, or duration of mounting activity, with or without pelvic thrusting and intromission, occurring prior to ejaculation
Identifier: MP:0031650
Synonyms: decreased mounting behaviour; reduced mounting behavior; reduced mounting behaviour
Parent terms: is a abnormal mounting behavior
